Organism: Macaca mulatta
Source: Gene Ontology annotations
Aspect: biological process
Evidence codes: IBA biological aspect of ancestor; IEA electronic annotation

Genes annotated directly (3):
- ENPP7 (ectonucleotide pyrophosphatase/phosphodiesterase 7): involved in, IBA; IEA
- SMPD2: involved in, IBA
- SMPD3: involved in, IBA

Further genes annotated to more specific terms (17):
DEGS1, CERT1, OSBP, SGMS1, SMPD1, SMPDL3A, SPTSSA, ASAH1, SGMS2, VAPA, ABCA8, CERS1, SPTLC2, SPTLC1, KDSR, SMPD4, CERS4

GO term: sphingomyelin metabolic process
The chemical reactions and pathways involving sphingomyelin, N-acyl-4-sphingenyl-1-O-phosphorylcholine, any of a class of phospholipids in which the amino group of sphingosine is in amide linkage with one of several fatty acids, while the terminal hydroxyl group of sphingosine is esterified to phosphorylcholine.
Identifier: GO:0006684
Synonyms: sphingomyelin metabolism
Parent terms: is a phospholipid metabolic process; is a sphingolipid metabolic process
Child terms with annotated genes: sphingomyelin catabolic process (6); sphingomyelin biosynthetic process (13)
